Organism: Homo sapiens
Source: Harmonizome
Protein domains predicted for gene products based on sequence similarity to known domain signatures

EHMT1, EHMT2, SETDB1, SETMAR, SUV39H1 (Pre-SET zinc-binding sub-group)
SNX18, SNX33, SNX9 (Sorting nexin 9 subfamily)
ROGDI (Rogdi, leucine zipper-containing protein)
EIF3K (Translation initiation factor 3, subunit 12, N-terminal, eukaryotic)
FMO1, FMO2, FMO3, FMO4, FMO5 (Flavin monooxygenase-like)
LKAAEAR1 (Protein of unknown function with LKAAEAR motif)
ATP5PD (ATPase, F0 complex, subunit D, mitochondrial)
IMMP1L, IMMP2L, SEC11A, SEC11C (Peptidase S24/S26, beta-ribbon domain)
ABCB4 (Multidrug resistance protein 3)
RUNX1, RUNX2, RUNX3 (Acute myeloid leukemia 1 protein (AML1)/Runt)
TFEB (Transcription factor EB)
BBS5 (Bardet-Biedl syndrome 5 protein)
RIMKLA, RIMKLB (ATP-grasp fold, RimK-type)
RPP30 (Polymerase/histidinol phosphatase-like)
JARID2, KDM5A, KDM5B, KDM5C, KDM5D (Zinc finger, C5HC2-type)
RBPJ, RBPJL (Beta-trefoil DNA-binding domain)
OVOL2 (Transcription factor Ovo-like 2)
THG1L (Thg1 C-terminal domain)
GMFG (Glia maturation factor gamma)
ATP5F1A, ATP5F1B, ATP6V1A, ATP6V1B1, ATP6V1B2 (ATPase, F1/V1/A1 complex, alpha/beta subunit, nucleotide-binding domain)
COG4 (Conserved oligomeric Golgi complex, subunit 4)
LBH (Limb-bud-and-heart)
SNX1, SNX2 (Sorting nexin, N-terminal)
PDGFRB (Platelet-derived growth factor receptor beta)
SGO2 (Shugoshin-like 2)
ATP5F1D (ATPase, F1 complex, delta/epsilon subunit, C-terminal domain)
TMEM190 (Transmembrane protein 190)
AZIN2, ODC1 (Orn/DAP/Arg decarboxylase 2, pyridoxal-phosphate binding site)
MRAP, MRAP2 (Melanocortin-2 receptor accessory protein family)
YRDC (YrdC-like domain)

Collection: InterPro Predicted Protein Domain Annotations
